FAMILIAL COLORECTAL CANCER
Homo sapiens, Enrichr library ClinVar 2025

Set type: genes associated with a disease
Resource: https://www.ncbi.nlm.nih.gov/clinvar/

Genes (13):
BRCA2 GREM1 CHEK2 TGFBR2 PROC MLH1 MSH2 ATM POLE POLD1 MUTYH RPS20 BMPR1A
